# Sunburn

Organism: Mus musculus
Source: Rat Genome Database disease ontology annotations
Evidence codes: IMP mutant phenotype; ISO sequence orthology

An injury to the skin causing erythema, tenderness, and sometimes blistering and resulting from excessive exposure to the sun. The reaction is produced by the ultraviolet radiation in sunlight.

Genes annotated directly (6):
- a (nonagouti): ISO from OMIM
- Eln (elastin): ISO PMID:8040608
- Ercc2 (excision repair cross-complementing rodent repair deficiency, complementation group 2): ISO from CTD PMID:17470448
- Mmp9 (matrix metallopeptidase 9): susceptibility, ISO PMID:17346338
- Nfe2l2 (nuclear factor, erythroid derived 2, like 2): IMP PMID:18200051
- Vdr (vitamin D (1,25-dihydroxyvitamin D3) receptor): susceptibility, ISO PMID:19105801

Identifier: DOID:9003386
Synonyms: Sunburns
Parent terms: is a photosensitivity disease; is a Burns
